exogenous lipid antigen binding (GO:0030884)
Homo sapiens, miEAA, GO Annotations indirect mature

microRNAs (39):
hsa-miR-744-3p, hsa-miR-4524b-3p, hsa-miR-4732-5p, hsa-miR-6832-5p, hsa-miR-937-5p, hsa-miR-4478, hsa-miR-6501-5p, hsa-miR-5582-3p, hsa-miR-3120-3p, hsa-miR-506-3p, hsa-miR-548am-3p, hsa-miR-4781-3p, hsa-miR-1182, hsa-miR-3674, hsa-miR-548aq-3p, hsa-miR-548z, hsa-miR-4524a-3p, hsa-miR-8081, hsa-miR-3929, hsa-miR-1304-3p, hsa-miR-3714, hsa-miR-335-5p, hsa-miR-548d-3p, hsa-miR-5702, hsa-miR-7856-5p,
hsa-miR-381-3p, hsa-miR-627-5p, hsa-miR-4477b, hsa-miR-548j-3p, hsa-miR-3910, hsa-miR-548h-3p, hsa-miR-4423-5p, hsa-miR-548ac, hsa-miR-124-3p, hsa-miR-548bb-3p, hsa-miR-548aj-3p, hsa-miR-548ah-3p, hsa-miR-548x-3p, hsa-miR-548ae-3p
